Organism: Xenopus tropicalis
Source: Gene Ontology annotations
Aspect: biological process
Evidence codes: IBA biological aspect of ancestor

Genes annotated directly (2):
- lats1 (large tumor suppressor kinase 1): involved in, IBA
- lats2 (large tumor suppressor kinase 2): involved in, IBA

Further genes annotated to more specific terms (3):
- wwc3 (WWC family member 3)
- fosl1 (FOS-like antigen 1)
- dusp6 (dual specificity phosphatase 6)

GO term: regulation of organ growth
Any process that modulates the frequency, rate or extent of growth of an organ of an organism.
Identifier: GO:0046620
Parent terms: is a regulation of developmental growth; is a regulation of multicellular organismal process
Regulates: regulates organ growth
Child terms with annotated genes: negative regulation of organ growth (1); positive regulation of organ growth (1); regulation of heart growth (2)
